GO term: branched-chain amino acid metabolic process
Species: Xenopus tropicalis
Database: Gene Ontology annotations
Description: The chemical reactions and pathways involving amino acids containing a branched carbon skeleton, comprising isoleucine, leucine and valine.
Identifier: GO:0009081
Synonyms: branched chain family amino acid metabolism
Parent terms: is a amino acid metabolic process; is a carboxylic acid metabolic process
Child terms with annotated genes: L-leucine metabolic process (6); branched-chain amino acid biosynthetic process (1); branched-chain amino acid catabolic process (15)
Aspect: biological process
Evidence codes: IEA electronic annotation

Genes annotated directly (2):
- bcat1 (branched chain amino-acid transaminase 1, cytosolic): acts upstream of or within, IEA
- bcat2 (branched chain amino-acid transaminase 2, mitochondrial): acts upstream of or within, IEA

Further genes annotated to more specific terms (14):
- ivd (isovaleryl-CoA dehydrogenase)
- bckdhb (branched chain keto acid dehydrogenase E1, beta polypeptide)
- slc25a44 (solute carrier family 25 member 44)
- hibadh (3-hydroxyisobutyrate dehydrogenase)
- hacl2 (2-hydroxyacyl-CoA lyase 2)
- mccc2 (methylcrotonyl-CoA carboxylase subunit 2)
- LOC100497391
- hmgcl (3-hydroxy-3-methylglutaryl-CoA lyase)
- aldh6a1 (aldehyde dehydrogenase 6 family member A1)
- bckdha (branched chain keto acid dehydrogenase E1, alpha polypeptide)
- XB5906919 (provisional ortholog of methylcrotonoyl-CoA carboxylase 2)
- hibch (3-hydroxyisobutyryl-CoA hydrolase)
- dbt (dihydrolipoamide branched chain transacylase E2)
- hmgcll1 (3-hydroxy-3-methylglutaryl-CoA lyase like 1)
